Organism: Danio rerio
Source: ZFIN single-gene phenotypes, by affected structure or process
Aspect: zebrafish anatomy

Genes whose perturbation gives this phenotype (59):
- abcc8 (ATP binding cassette subfamily C member 8): (calcium(2+) increased amount) abcc8<sa15863/sa15863>; ml110Tg ZDB-PUB-240405-6
- adamts9 (ADAM metallopeptidase with thrombospondin type 1 motif, 9): (decreased size) nl1Tg + MO1-adamts9 ZDB-PUB-160311-1; (decreased distribution) nl1Tg + MO1-adamts9 ZDB-PUB-160311-1
- alms1 (ALMS1 centrosome and basal body associated protein): (morphology) alms1<umd2/umd2> ZDB-PUB-190621-9
- ankrd55 (ankyrin repeat domain 55): (increased distribution) nl1Tg + MO1-ankrd55 ZDB-PUB-160311-1
- bhmt (betaine--homocysteine S-methyltransferase): (increased size) AB + MO1-bhmt ZDB-PUB-111013-4
- camk1da (calcium/calmodulin dependent protein kinase IDa): (decreased size) nl1Tg + MO2-camk1da ZDB-PUB-160311-1; (decreased distribution) nl1Tg + MO2-camk1da ZDB-PUB-160311-1
- cdx1b (caudal type homeobox 1 b): (decreased size) WT + MO1-cdx1b ZDB-PUB-080226-5
- cdx4 (caudal type homeobox 4): (decreased amount) cdx4<tv205c/tv205c> ZDB-PUB-170323-8; (mislocalised posteriorly) cdx4<hi2188aTg/hi2188aTg> ZDB-PUB-080226-20
- cobll1a (cordon-bleu WH2 repeat protein like 1a): (decreased distribution) cobll1a<hn17/hn17> (TU) ZDB-PUB-240503-14
- cxcr4a (C-X-C motif chemokine receptor 4a): (malformed) cxcr4a<um20/um20> ZDB-PUB-091023-4; (mislocalised) cxcr4a<um20/um20> ZDB-PUB-091023-4
- dhps (deoxyhypusine synthase): (decreased amount) nl1Tg + MO1-dhps ZDB-PUB-150825-54; (decreased amount) jh1Tg + MO1-dhps ZDB-PUB-150825-54
- dre-mir-375-1 (microRNA 375-1): (dispersed) WT + MO1-dre-mir-375-1 ZDB-PUB-070813-7; (dispersed) WT + MO2-dre-mir-375-1 ZDB-PUB-070813-7
- dre-mir-375-2 (microRNA 375-2): (dispersed) WT + MO2-dre-mir-375-2 ZDB-PUB-070813-7; (dispersed) WT + MO1-dre-mir-375-2 ZDB-PUB-070813-7
- fbxo5 (F-box protein 5): (decreased size) fbxo5<x1/x1> ZDB-PUB-130514-1
- fgf10a (fibroblast growth factor 10a): (mislocalised) fgf10a<tbvbo/tbvbo> ZDB-PUB-120430-10
- fhl1b (four and a half LIM domains 1b): (pancreas induction increased occurrence) ulg515Tg + MO1-fhl1b + MO2-fhl1b ZDB-PUB-160205-2; (pancreas induction increased occurrence) m1018Tg; zf5Tg + MO1-fhl1b + MO2-fhl1b ZDB-PUB-160205-2; (pancreas induction increased occurrence) WT + MO1-fhl1b + MO2-fhl1b ZDB-PUB-160205-2
- gckr (glucokinase regulator): (decreased distribution) nl1Tg + MO1-gckr ZDB-PUB-160311-1; (decreased size) nl1Tg + MO1-gckr ZDB-PUB-160311-1
- gdpd5a (glycerophosphodiester phosphodiesterase domain containing 5a): (decreased amount) WT + MO1-gdpd5a ZDB-PUB-171206-2
- gdpd5b (glycerophosphodiester phosphodiesterase domain containing 5b): (spatial pattern) WT + MO1-gdpd5b ZDB-PUB-171206-2; (decreased amount) WT + MO1-gdpd5b ZDB-PUB-171206-2
- glis3 (GLIS family zinc finger 3): (morphology) AB + MO2-glis3 ZDB-PUB-191206-9; (decreased amount) AB + MO2-glis3 ZDB-PUB-191206-9; (spatial pattern) AB + MO2-glis3 ZDB-PUB-191206-9
- hnf1ba (HNF1 homeobox Ba): (decreased distribution) hnf1ba<hi548Tg/hi548Tg> ZDB-PUB-011214-8; (absent) hnf1ba<hi2169Tg> ZDB-PUB-011214-8; (quality) hnf1ba<la550> (AB) ZDB-PUB-060503-2; 1 more
- ide (insulin degrading enzyme): (increased distribution) nl1Tg + MO1-ide ZDB-PUB-160311-1
- ins (preproinsulin): (absent) ins<bns102/bns102>; zf5Tg ZDB-PUB-181207-26
- isl1a (ISL LIM homeobox 1a): (lacks parts or has fewer parts of type insulin secreting cell) isl1a<sa29/sa29> ZDB-PUB-130408-12; (lacks parts or has fewer parts of type glucagon secreting cell) isl1a<sa29/sa29> ZDB-PUB-130408-12; (lacks parts or has fewer parts of type somatostatin secreting cell) isl1a<sa29/sa29> ZDB-PUB-130408-12
- kcnip3b (potassium voltage-gated channel interacting protein 3b): (disorganized) WT + MO1-kcnip3b ZDB-PUB-070504-13; (disorganized) WT + MO2-kcnip3b ZDB-PUB-070504-13
- kcnj11 (potassium inwardly rectifying channel subfamily J member 11): (increased distribution) nl1Tg + MO1-kcnj11 ZDB-PUB-160311-1
- klhl42 (kelch like family member 42): (decreased distribution) nl1Tg + MO1-klhl42 ZDB-PUB-160311-1; (decreased size) nl1Tg + MO1-klhl42 ZDB-PUB-160311-1
- mcm2 (minichromosome maintenance complex component 2): (determination of pancreatic left/right asymmetry decreased occurrence) WT + MO4-mcm2 ZDB-PUB-181018-8; (mislocalised) WT + MO4-mcm2 ZDB-PUB-181018-8; (mislocalised) WT + MO3-mcm2 ZDB-PUB-181018-8; 1 more
- meis3 (myeloid ecotropic viral integration site 3): (mislocalised anteriorly) WT + MO1-meis3 ZDB-PUB-070212-42; (mislocalised anteriorly) WT + MO2-meis3 ZDB-PUB-070212-42
- mnx1: (has fewer parts of type pancreatic B cell) os26Tg + MO2-mnx1 ZDB-PUB-111026-6; (has extra parts of type pancreatic A cell) os26Tg + MO2-mnx1 ZDB-PUB-111026-6; (decreased size) WT + MO5-mnx1 ZDB-PUB-040408-4; 4 more
- nkx2.2a (NK2 homeobox 2a): (physical object quality) WT + MO3-nkx2.2a ZDB-PUB-070310-3; (physical object quality) AB + MO6-nkx2.2a ZDB-PUB-090921-20
- notch2 (notch receptor 2): (decreased distribution) nl1Tg + MO1-notch2 ZDB-PUB-160311-1; (decreased size) nl1Tg + MO1-notch2 ZDB-PUB-160311-1
- nr5a1a (nuclear receptor subfamily 5, group A, member 1a): (malformed) zf5Tg + MO2-nr5a1a ZDB-PUB-101027-29
- orc1 (origin recognition complex, subunit 1): (mislocalised) WT + MO1-orc1 ZDB-PUB-190131-3
- orc4 (origin recognition complex, subunit 4): (mislocalised) WT + MO1-orc4 ZDB-PUB-190131-3
- orc6 (origin recognition complex, subunit 6): (mislocalised) WT + MO1-orc6 ZDB-PUB-190131-3
- pax4 (paired box 4): (decreased distribution) nl1Tg + MO3-pax4 ZDB-PUB-160311-1; (decreased size) nl1Tg + MO3-pax4 ZDB-PUB-160311-1
- pax6b (paired box 6b): (peptide hormone secreting cell increased amount) AB + MO5-pax6b ZDB-PUB-100302-2; (decreased amount) pax6b<sa86/sa86> ZDB-PUB-200902-4; (peptide hormone secreting cell increased amount) AB + MO6-pax6b ZDB-PUB-100302-2; 4 more
- pbx4 (pre-B-cell leukemia transcription factor 4): (mislocalised anteriorly) pbx4<b557/b557> ZDB-PUB-070212-42
- pdx1 (pancreatic and duodenal homeobox 1): (decreased amount) pdx1<sa280/sa280> ZDB-PUB-150919-1; (has fewer parts of type endodermal cell) m1018Tg; nl1Tg + MO1-pdx1 ZDB-PUB-111114-14; (decreased size) m1018Tg; nl1Tg + MO1-pdx1 ZDB-PUB-111114-14; 6 more
- pepd (peptidase D): (decreased size) nl1Tg + MO1-pepd ZDB-PUB-160311-1; (decreased distribution) nl1Tg + MO1-pepd ZDB-PUB-160311-1
- pparg (peroxisome proliferator-activated receptor gamma): (increased distribution) nl1Tg + MO2-pparg ZDB-PUB-160311-1
- prickle1a (prickle homolog 1a): (mislocalised) WT + MO4-prickle1a ZDB-PUB-110119-7
- rfx6 (regulatory factor X, 6): (endocrine cell undifferentiated) WT + MO2-rfx6 ZDB-PUB-100105-31; (endocrine cell undifferentiated) WT + MO1-rfx6 ZDB-PUB-100105-31
- sbds (SBDS ribosome maturation factor): (decreased size) jh1Tg; jh2Tg + MO3-tp53 + MO4-sbds ZDB-PUB-120809-10; (decreased size) jh1Tg; jh2Tg + MO4-sbds ZDB-PUB-120809-10; (decreased size) jh1Tg; jh2Tg + MO4-sbds + MO4-tp53 ZDB-PUB-120809-10
- septin15 (septin 15): (has fewer parts of type pancreatic B cell) WT + MO1-septin15 ZDB-PUB-160427-3; (has fewer parts of type pancreatic A cell) ia1Tg + MO1-septin15 ZDB-PUB-160427-3
- slc30a8 (solute carrier family 30 member 8): (increased distribution) nl1Tg + MO1-slc30a8 ZDB-PUB-160311-1
- smc2 (structural maintenance of chromosomes 2): (decreased distribution) smc2<zf3797/zf3797> (AB) ZDB-PUB-210929-8
- sox17 (SRY-box transcription factor 17): (inverted) WT + MO2-sox17 ZDB-PUB-101011-54
- sox9b (SRY-box transcription factor 9b): (mislocalised) sox9b<fh313/fh313> ZDB-PUB-120430-10; (lacks all parts of type secondary islet) sox9b<fh313/fh313> ZDB-PUB-120702-40
- tcf7l2 (transcription factor 7 like 2): (decreased size) tcf7l2<zf55/+>; m1018Tg ZDB-PUB-170831-5; (capillary decreased diameter) tcf7l2<zf55/zf55>; m1018Tg; y1Tg ZDB-PUB-170831-5; (capillary decreased amount) tcf7l2<zf55/zf55>; m1018Tg; y1Tg ZDB-PUB-170831-5
- unm_m1188: (glucagon secreting cell dispersed) unm_m1188<m1188/m1188> ZDB-PUB-100210-1
- unm_m1189: (glucagon secreting cell increased amount) unm_m1189<m1189/m1189> ZDB-PUB-100210-1
- unm_m1190: (glucagon secreting cell decreased amount) unm_m1190<m1190/m1190> ZDB-PUB-100210-1
- unm_t30649: (decreased size) unm_t30649<t30649> (TU) ZDB-PUB-060606-1
- unm_t30650: (decreased size) unm_t30650<t30650> (TU) ZDB-PUB-060606-1
- zfand3 (zinc finger, AN1-type domain 3): (decreased distribution) nl1Tg + MO1-zfand3 ZDB-PUB-160311-1; (decreased size) nl1Tg + MO1-zfand3 ZDB-PUB-160311-1
- zgc:153115 (zgc:153115): (decreased size) nl1Tg + MO1-zgc:153115 ZDB-PUB-160311-1; (decreased distribution) nl1Tg + MO1-zgc:153115 ZDB-PUB-160311-1
- zranb3 (zinc finger, RAN-binding domain containing 3): (apoptotic process increased occurrence) TU + MO3-zranb3 ZDB-PUB-190724-12

Further genes annotated to more specific terms (14):
- aldh1a2 (aldehyde dehydrogenase 1 family, member A2)
- ascl1b (achaete-scute family bHLH transcription factor 1b)
- bbs1 (Bardet-Biedl syndrome 1)
- bbs4 (Bardet-Biedl syndrome 4)
- cftr (CF transmembrane conductance regulator)
- dachb (dachshund b)
- foxn3 (forkhead box N3)
- gcgra (glucagon receptor a)
- gcgrb (glucagon receptor b)
- hhex (hematopoietically expressed homeobox)
- lpar3 (lysophosphatidic acid receptor 3)
- shha (sonic hedgehog signaling molecule a)
- smo (smoothened, frizzled class receptor)
- tdgf1 (teratocarcinoma-derived growth factor 1)

Phenotype: endocrine pancreas
The zebrafish endocrine pancreas is an compound organ component composed of small groups of islet cells that are distributed throughout the exocrine pancreas.  The islet cells produce insulin, glucagon and somatostatin.
Identifier: ZFA:0001260
Parent terms: is a anatomical entity; is a compound organ component; part of pancreas
Child terms with annotated genes: pancreatic D cell (6); islet (19)
